# Necrolytic migratory erythema

Organism: Homo sapiens
Source: Human Phenotype Ontology gene annotations

Acral or periorificial lesions that evolve in recurrent crops, with an annular and migratory distribution.

Genes with this phenotype in their diseases (1):
- GCGR (glucagon receptor): GCGR-related hyperglucagonemia (ORPHA:438274)

Identifier: HP:0031181
Parent terms: is a Erythema
